# molybdopterin cofactor biosynthetic process

Organism: Mus musculus
Source: Gene Ontology annotations
Aspect: biological process
Evidence codes: IEA electronic annotation; IMP mutant phenotype; ISO sequence orthology

The chemical reactions and pathways resulting in the formation of the molybdopterin cofactor (Moco), essential for the catalytic activity of some enzymes, e.g. sulfite oxidase, xanthine dehydrogenase, and aldehyde oxidase. The cofactor consists of a mononuclear molybdenum (Mo-molybdopterin) or tungsten ion (W-molybdopterin) coordinated by one or two molybdopterin ligands.

Genes annotated directly (6):
- Mocos (molybdenum cofactor sulfurase): involved in, IMP PMID:35372998
- Gphn (gephyrin): involved in, IMP PMID:12565882; IMP PMID:18411266; IEA
- Nfs1 (nitrogen fixation gene 1 (S. cerevisiae)): involved in, ISO PMID:23593335
- Mocs1 (molybdenum cofactor synthesis 1): acts upstream of or within, IMP PMID:12471057; IMP PMID:15862276; IMP PMID:17236133 | involved in, IMP PMID:17236133; IEA
- Mocs3 (molybdenum cofactor synthesis 3): involved in, ISO PMID:23593335
- Mocs2 (molybdenum cofactor synthesis 2): involved in, IMP PMID:27138983; IEA

Identifier: GO:0032324
Synonyms: molybdopterin cofactor anabolism; molybdopterin cofactor synthesis
Parent terms: is a molybdopterin cofactor metabolic process; is a organophosphate biosynthetic process
Child terms with annotated genes: Mo-molybdopterin cofactor biosynthetic process (6)
